# PD169378

Organism: Homo sapiens
Source: Probes & Drugs

Targets (4):
- ERVW-4 (endogenous retrovirus group W member 4): biochemical pActivity 4.65
- L3MBTL1 (L3MBTL histone methyl-lysine binding protein 1): biochemical pActivity 4.5
- MEX-5: biochemical pActivity 4.53
- UREC: covalent
